# negative regulation of protein sumoylation

Organism: Bos taurus
Source: Gene Ontology annotations
Aspect: biological process
Evidence codes: IBA biological aspect of ancestor; IEA electronic annotation; ISS sequence or structural similarity

Any process that stops, prevents, or reduces the frequency, rate or extent of the addition of SUMO groups to a protein.

Genes annotated directly (6):
- PIAS3 (protein inhibitor of activated STAT 3): involved in, IEA
- CTNNB1 (catenin beta 1): involved in, ISS
- CAPN3 (calpain 3): involved in, ISS
- FSCB (fibrous sheath CABYR binding protein): involved in, IEA; IBA; ISS
- RELA (RELA proto-oncogene, NF-kB subunit): involved in, IEA
- PARK7 (Parkinsonism associated deglycase): involved in, IEA

Identifier: GO:0033234
Synonyms: negative regulation of sumoylation
Parent terms: is a regulation of protein sumoylation; is a negative regulation of protein modification by small protein conjugation or removal
Regulates: negatively regulates protein sumoylation
